# MP_INCREASED_UTERINE_NK_CELL_NUMBER

Organism: Mus musculus
Source: MSigDB 2026.2.Mm, Mammalian Phenotype Ontology

increased cell number of a natural killer cell subset that is found in the decidual of the uterus, is CD56-high, Galectin-1-positive and CD16-negative, and is the most abundant immune cell type in the decidual during the first trimester of pregnancy

Members (7):
Adm Ifng Lif Itgb7 Comt Prl7d1 Ifngr1

Exact source: MP:0009394
